Unc_5 iModulon
Mycobacterium tuberculosis H37Rv, iModulonDB, dataset modulome

Function: Uncharacterized iModulon 5
Category: Uncharacterized
Overlap with the known regulon: precision 0%, recall 0%
Method: independent component analysis of an RNA expression compendium
Expression variance explained: 0.68%

Member genes:
- Rv0181c: hypothetical protein [Function unknown]
- Rv0273c: transcriptional regulator [Transcription]
- Rv1711: RNA pseudouridine synthase [Translation, ribosomal structure and biogenesis]
- engA (Rv1713): GTPase Der [Function unknown]
- Rv1714: oxidoreductase [Lipid transport and metabolism]
- fadB3 (Rv1715): 3-hydroxybutyryl-CoA dehydrogenase FadB [Lipid transport and metabolism]
- Rv1716: hypothetical protein [Transcription]
- vapB20 (Rv2550c): antitoxin VapB20
- Rv2551c: hypothetical protein [Cell motility]
- aroE (Rv2552c): shikimate 5-dehydrogenase [Amino acid transport and metabolism]
